ALX1 (ALX homeobox 1)
Homo sapiens, ChEA3 tissue library, colon

Content: genes co-expressed with the factor in samples of this tissue

Co-expressed genes (300):
IRS4, POMP, RP11-54D18.4, NMUR2, FOXG1, BARHL2, WIF1, ELAVL2, LRATD2, TARS2, HOXC12, KCNH7, RP11-17M15.4, VAX1, RP11-810K23.10, NF1P7, RP11-146E13.5, RP11-810K23.7, DNAAF8, SYT9, TMEM183AP1, DMRT1, SNAP25, ANP32E, SLAIN1,
FAM81A, EPHA8, RP11-536C10.20, NUDT11, GRB14, UBE2V2, ARL14EP, HOXC11, GTF2IP6, C19orf33, CDKN2A, MED15P1, THUMPD2, CTAG2, KNOP1P3, LRRC63, PLAAT1, NF1P4, ASPHD1, TUB, CCDC198, RP11-810K23.9, GPR19, AL022345.7, SVIP,
RP11-1021O19.2, TENM2, DSG1, ENSA, SYNGR4, AC027612.4, LA16C-60G3.8, RBM11, NXPH1, DGKZP1, MAGEA6, NOL11, KRTAP19-3, MTCO2P16, KRT37, OR2H5P, PPM1E, STXBP1, CLCN1, SMR3B, MAGEA13P, HAO2, VPS29, NANP, SPRR1B,
ZNF572, ZNF607, SPRR1A, TXN, CEP15, GAPDHP22, BRIX1, MTATP6P16, TFAP2B, POLR3F, AC003958.1, KRT41P, THAP12P3, LRRN3, ELOVL2, CSAG1, RELL2, RIMS4, HNRNPCL4, LCN2, RPRM, CCDC33, IMMP2L, RPL13AP, GLP1R,
OR2H2, MANSC4, PFDN4, PRB1, GTPBP8, AC073415.2, STK38L, LIX1, AMER1, RP11-536C10.9, HNRNPA1P61, RPP30, POLR2D, EIF3B, FXYD6P2, ISG15, MAGOHB, HNRNPA3P3, SCML2, HNRNPA1P55, MAGEA12, PDCD5, RP11-501C14.7, COX7A2P1, PSMA4,
PTRH2, SEC61G, CTC-235G5.2, FNDC3CP, VPS33A, DLX1, GPR158, PRPF3, LIN7C, G3BP1, NUDCD1, ERGIC2, PCNP, PDCD10, RPS26, RPL27A, MRPS10, ADCY1, TMX4, COL26A1, EXOSC8, NUP62, HCG4P3, AP002414.1, ARLN,
AC017079.3, DPY19L2P5, GPC4, OR51E1, SUV39H2, ANXA4, RPS15AP36, CDK8, SAXO1, GJB7, HSPA9, KLK10, LIMS1, LA16C-60G3.5, CALB2, ACTL6A, WDR33, CTC-412M14.6, ILDR2, CHCHD7, GYS2, HNRNPA1P2, SNRPB2, EEF1E1, HOXC6,
IFIT1P1, SV2A, SOX14, FAM216A, OBI1, RP11-536C10.15, CFAP300, AZGP1P2, C1orf105, OR7M1P, HOXC13, CETN2, SNX5P1, USP17L7, POLR2K, GS1-304P7.2, RP11-216L13.17, BNIP3P17, MRPL36, ST6GALNAC4P1, RBM8A, C11orf98, RP11-703I16.2, ENY2, AC010492.2,
TUBB8P4, ELK2AP, FREM2, SMCO1, RUMY4, CKS1B, RAD51B, ENTR1P2, RP1-149A16.16, KRTAP19-5, HNRNPA1P21, GAR1, MZT1, AC005307.3, NACA2, LOC102724560, RP11-151G12.2, CTD-2008P7.5, RFC3, HMGN2P4, WDR82P1, HDGFL1, RP11-315D16.2, HSD3BP1, AKIP1,
DNAJC12, HTATIP2, RP11-536C10.5, SFT2D1, NF1P8, LRIF1, TATDN1, TPM3, HOXC4, FNDC11, ABITRAM, GPR152, C17orf67, DYNLRB2, IFNL1, SLC16A4, HNRNPA1, COX20, DPH5, PTHLH, EIF4BP3, RPLP0P1, RASSF10, INSIG2, PHB1,
MRPL57, RP11-496I2.7, OSGEPL1, NFE2L3P1, DNM1P49, AK4P5, COXFA4L2, SAMD12, DCUN1D5, RP11-38J22.2, LA16C-4G1.4, CHCHD3, TTC17, EMC2, TMEM18, RP11-578F21.1, ALG8, NUDC, RPL23AP76, TREHP1, MRPS33, RP11-168A11.4, VPS72, GNGT1, AL022345.10,
CTTN, MRPL13, MIX23, ENOX2, PAIP1, TANK, WBP4, NSDHL, TIGD4, TAAR6, RP11-411B10.5, CFAP100, TARDBP, CLDN9, HDC, RPP40, DSPP, NPVF, XRCC4, SLCO5A1, TMEM237, TEX30, RPP38, RPS8P3, RP11-265B8.5
